Organism: Homo sapiens
Source: DSigDB
Evidence: PubChem bioassay activity

Targets (1):
- NR1H4 (nuclear receptor subfamily 1 group H member 4): Potency 10.6822 uM; Ratio Potency (uM) 15.6793 uM

Compound: CYCLOPAMINE
